Organism: Homo sapiens
Source: GenCC gene-disease validity submissions

Genes (1):
- MCM3AP (minichromosome maintenance complex component 3 associated protein): moderate (autosomal recessive, Ambry Genetics); definitive (autosomal recessive, ClinGen) PMID:24123876 PMID:28633435; strong (autosomal recessive, Labcorp Genetics (formerly Invitae)) PMID:2412376 PMID:26615982; strong (autosomal recessive, PanelApp Australia) PMID:24123876 PMID:28633435

Disease: peripheral neuropathy, autosomal recessive, with or without impaired intellectual development
Identifier: MONDO:0029131
